# neoplasm of the heart

Organism: Homo sapiens
Source: Harmonizome dataset HPO Gene-Disease Associations
Set type: phenotype
Association: gene-phenotype associations by mapping disease genes to disease phenotypes
Measurement: association by data aggregation

A tumor (abnormal growth of tissue) of the heart. (Human Phenotype Ontology, HP_0100544)

Genes (8):
PTCH2, TSC2, ACTG2, SUFU, PTCH1, MYH8, TSC1, PRKAR1A

Link: http://compbio.charite.de/hpoweb/showterm?id=HP:0100544
